# paranodal junction assembly

Organism: Homo sapiens
Source: Harmonizome dataset GO Biological Process Annotations 2015
Set type: biological process

Formation of the junction between an axon and the glial cell that forms the myelin sheath. Paranodal junctions form at each paranode, i.e. at the ends of the unmyelinated nodes of Ranvier. (Gene Ontology, GO_0030913)

Genes (7):
ANK2 CD9 CNTNAP1 EPB41L3 GNPAT NFASC UGT8

Link: http://amigo.geneontology.org/amigo/term/GO:0030913
